Set: dorsal/ventral axis specification (GO:0009950)
Species: Drosophila melanogaster
Database: FlyEnrichr library GO Biological Process 2018
Set type: genes annotated to a Gene Ontology biological process

Genes (53):
Egfr Spn27A CSN5 spn-B Cbl CkIIalpha tsu dl lwr enc cactin dpp orb Vml sel wbl pip spn-A krimp wek snk zen Syp sna pll
D Khc mael CkIIbeta grk gd arr spn-E sktl sll faf Fmr1 spz cact tub spn-D twi ndl loco cnc mus301 Pkc98E Med ea cni
N Tl milt
